Phenotype: Progressive visual field defects
Species: Homo sapiens
Database: Human Phenotype Ontology gene annotations
Identifier: HP:0007987
Parent terms: is a Visual field defect

Genes with this phenotype in their diseases (7):
- BRAF (B-Raf proto-oncogene, serine/threonine kinase): Craniopharyngioma (ORPHA:54595, frequent)
- CTNNB1 (catenin beta 1): Craniopharyngioma (ORPHA:54595, frequent)
- PRPF3 (pre-mRNA processing factor 3): retinitis pigmentosa 18 (OMIM:601414)
- PRPH2 (peripherin 2): Retinitis punctata albescens (ORPHA:52427, frequent)
- RDH5 (retinol dehydrogenase 5): Retinitis punctata albescens (ORPHA:52427, frequent)
- RHO (rhodopsin): Retinitis punctata albescens (ORPHA:52427, frequent)
- RLBP1 (retinaldehyde binding protein 1): Retinitis punctata albescens (ORPHA:52427, frequent)
